Organism: Homo sapiens
Source: Enrichr library Rare Diseases AutoRIF Gene Lists
Set type: genes associated with a disease
Resource: https://amp.pharm.mssm.edu/geneshot/

Genes (78):
POR, OSM, TLR4, KY, GAL, TERT, DYM, SP1, FKBP14, HLA-B, GUSB, OSCAR, IDS, CYBA, ADA, C7, CBLIF, TNF, CTSA, ARSB, PGD, G6PD, BOLL, PSAP, TPM3,
ABO, GALP, M6PR, STH, ERG, HLA-A, NAGLU, MIF, HCST, EFS, RAB33B, INSR, APRT, PIEZO1, ARC, LAMP2, SOX9, HGF, SCT, SRI, HP, FGG, GLB1, REN, MARS1,
POMC, EBP, ADO, GEM, SUMF1, MMP9, TLE5, MALL, ATM, LGSN, NEU1, IDUA, BPI, HLA-DRB1, LACRT, AVIL, EPM2A, CTSB, SERPINA1, BCR, MAL, IGF2R, GALNS, CTNS, CCK,
GAA, C2, GBA1

Gene list: Morquio syndrome A
